Organism: Arabidopsis thaliana
Source: Gene Ontology annotations
Aspect: biological process
Evidence codes: IBA biological aspect of ancestor; IDA direct assay; IEA electronic annotation; IGI genetic interaction; IMP mutant phenotype

Genes annotated directly (10):
- AFO (Plant-specific transcription factor YABBY family protein): acts upstream of or within, IGI with YAB3 PMID:16192305 | involved in, IBA; IEA
- ARF4 (auxin response factor 4): acts upstream of or within, IGI with ETT PMID:16199616
- ATS (Homeodomain-like superfamily protein): involved in, IEA
- ETT (Transcriptional factor B3 family protein / auxin-responsive factor AUX/IAA-like protein): acts upstream of or within, IGI with ARF4 PMID:16199616 | involved in, IBA
- JAG (C2H2 and C2HC zinc fingers superfamily protein): acts upstream of or within, IMP PMID:16192305
- KAN (Homeodomain-like superfamily protein): acts upstream of or within, IMP PMID:16199616 | involved in, IEA
- KAN2 (Homeodomain-like superfamily protein): involved in, IEA
- KAN3 (Homeodomain-like superfamily protein): involved in, IEA
- YAB2 (Plant-specific transcription factor YABBY family protein): acts upstream of or within, IDA PMID:10457020 | involved in, IBA; IEA
- YAB3 (Plant-specific transcription factor YABBY family protein): acts upstream of or within, IGI with AFO PMID:16192305 | involved in, IBA; IEA

GO term: abaxial cell fate specification
The process in which a cell becomes capable of differentiating autonomously into an abaxial cell in an environment that is neutral with respect to the developmental pathway; upon specification, the cell fate can be reversed.
Identifier: GO:0010158
Parent terms: is a cell fate specification
